# pseudouridine synthase activity

Organism: Gallus gallus
Source: Gene Ontology annotations
Aspect: molecular function
Evidence codes: IBA biological aspect of ancestor; IEA electronic annotation; ISS sequence or structural similarity

Catalysis of the reaction: a uridine in RNA = a pseudouridine in RNA. Conversion of uridine in an RNA molecule to pseudouridine by rotation of the C1'-N-1 glycosidic bond of uridine in RNA to a C1'-C5.

Genes annotated directly (1):
- DKC1 (dyskerin pseudouridine synthase 1): enables, IEA; IBA; ISS

Genes annotated directly: enables, IEA; IBA (6):
- PUS7 (pseudouridine synthase 7)
- RPUSD4 (RNA pseudouridylate synthase domain containing 4)
- RPUSD1 (RNA pseudouridylate synthase domain containing 1)
- PUS7L (pseudouridylate synthase 7 like)
- RPUSD2 (RNA pseudouridylate synthase domain containing 2)
- TRUB2 (TruB pseudouridine synthase family member 2)

Genes annotated directly: enables, IEA (7):
A0A8V0ZNS1 A0A8V0ZRA9 PUS1 PUS10 PUS3 PUSL1 RPUSD3

Identifier: GO:0009982
Parent terms: is a intramolecular transferase activity
Child terms with annotated genes: tRNA pseudouridine synthase activity (9); rRNA pseudouridine synthase activity (1)
